JAZF1 (JAZF zinc finger 1)
Homo sapiens, ChEA3 tissue library, liver

Content: genes co-expressed with the factor in samples of this tissue

Co-expressed genes (300):
KAT2B, BTN3A3, PLCL2, SLC22A4, CASP1, AC013461.1, TBCEL, ZRANB1, MPEG1, CDC40, SLC8A1, GNPNAT1, ADAMTS5, ZFY, PTEN, FRY, CYLD, BPGM, GABPA, API5, CR1, NAB1, LAP3, ATOSA, ATL3,
MARCHF8, DPF3, PEX1, CD48, MOSMO, SNRK, PSMD5, DPY19L4, TMEM26, LIMD1, P2RX7, DYRK3, IFNAR2, GBP3, ZFP91, GPR137B, PLGLB1, GNG2, ADSS2, GPR65, YPEL4, ANKH, ZNF831, ANKRD18EP, GNB4,
CYP2U1, STAC3, CMTM6, PLEKHA2, CTSS, FAM149B1, NNT, RP11-213G2.1, ANOS2P, AIDA, DPYD, SCIMP, TLR2, TANGO6, GKN2, TRIM10, FYTTD1, PRKG1, RBM38, ACSL6, PIK3AP1, NPM1P25, DNAJC27, SCN9A, ANKRD36BP1,
TEX21P, KLHL5, ACKR5, DPY19L2P4, SIGLEC9, PLG, ZBTB44, FAS, IFIT5, RFFL, OR2C3, PATL1, GOLGA8N, C21orf91, NRP1, SLC2A13, ABCB1, L3HYPDH, PZP2P, SLCO3A1, RNF185, SSPN, RFTN1, CDYL2, ZNRF2,
RUNDC3A, RP11-1036E20.7, THUMPD3, SH3BP5, ACSM5, SLC37A4, SPPL2A, STAT5B, SNX10, TLR1, MXI1, SNX18, RNF14, ERAP1, RAB27A, NIPA2P1, APBB1IP, DHFR, GS1-114I9.3, STEAP4, PDCD1LG2, ZNF22, OR5BA1P, TLCD4-RWDD3, SEC22B,
AMD1P4, KRT18P34, DCAF12, TSLP, AC011043.1, CIMAP2, CLEC2B, MGAT2, TYW3, NUB1, VNN2, ZNF569, PRPF18, DFFBP1, NR1D2, ITGA9, RP11-815J4.6, RP11-50E11.2, CTB-20D2.1, ERMAP, RP11-727F15.14, F11, CH17-385C13.2, GLYATL1, LRRC31,
PPP1R2, ARHGAP42, SHISA7, VAMP4, BTN3A1, CREBL2, GC, KCNK15, IL21R, BMERB1, STEAP3, APOL6, SIGLEC16, EIF4E3, NUDT7, RP11-134G8.6, HYCC2, CD38, PIGB, FCAMR, PLGLB2, GSAP, CTDSPL2, AP4B1, KNG1,
AC005255.3, TMCC2, IDSP1, SPAAR, HNRNPCP7, AC243587.1, HMGN2P5, WDR89, GOLGA8M, FDPSP3, PITPNB, IGSF5, UBR7, GBP7, ERICH2, SYNJ2BP, SVIL2P, GLYATL3, ROCK1, NAPEPLD, CICP16, MAP3K2, HGF, GDA, REP15,
NT5C1B, UHMK1, RNASE4, ACKR2, SEC16B, MTERF1, NADK2, GLUD1P2, TIRAP, FBXW11, BLNK, SLC16A6, SAA2-SAA4, RP4-777O23.3, RPSAP41, SLC30A1, BDNF, SAMHD1, KIAA0040, R3HDML, ZNF25, RP11-266K4.1, LMO7, CTD-2116N17.1, RP11-58C22.1,
AC023908.1, RP11-248C1.3, RP11-10K17.3, FERMT2, IKZF5, IMPA1, SIGLEC7, TMEM209, CPT2, HCG27, UGP2, ZBTB33, RP11-204M4.2, DLD, FGF7, UBXN8, TNS1, TMEM170B, LMOD1, RRN3P2, TAF5L, RP11-206L10.8, RP11-12A20.7, NFATC3, PPP4R3B,
MTHFD1, SLC43A3, HBA2, SLFN5, ZFP1, RP5-1021I20.4, BTNL10P, OR5AK2, CLEC17A, HEMGN, OOSP1P2, RP11-708J19.3, SIRPB2, C3orf38, ZNF727, SERPINA10, GPR146, TSPAN32, TLR8, VENTX, MEI4, NT5DC1, GOLM2, MBTPS2, PSMD7P1,
PPP2R5C, CXCR1, HBA1, TLR3, CCPG1, CCDC197, TRGV4, ART4, ITPRIPL2, POLR1E, MLIP, SAMD9L, SIGLEC11, AC010547.9, ERICH6, TMEM248, SEC14L4, TMEM131L, SMAD1, BEND7, TPTE2P5, LDB2, XXBAC-BPG181B23.6, ZRANB2, EEF1DP2
